sphingosine-1-phosphate receptor activity
Macaca mulatta, Gene Ontology annotations

Combining with the sphingolipid sphingosine-1-phosphate (S1P), and transmitting the signal across the membrane by activating an associated G-protein.

Identifier: GO:0038036
Synonyms: S1P receptor activity
Parent terms: is a bioactive lipid receptor activity
Aspect: molecular function
Evidence codes: IBA biological aspect of ancestor; IEA electronic annotation

Genes annotated directly (4):
- GPR6 (G protein-coupled receptor 6): enables, IBA; IEA
- GPR3 (G protein-coupled receptor 3): enables, IBA
- S1PR1 (sphingosine-1-phosphate receptor 1): enables, IEA; IBA
- S1PR2 (sphingosine-1-phosphate receptor 2): enables, IBA; IEA

Genes annotated directly: enables, IEA (6):
NCLN, S1PR3, S1PR4, S1PR5, SPHK1, SPHK2
